core mediator complex
Sus scrofa, Gene Ontology annotations

A protein complex that interacts with the carboxy-terminal domain of the largest subunit of RNA polymerase II and plays an active role in transducing the signal from a transcription factor to the transcriptional machinery. The core mediator complex has a stimulatory effect on basal transcription, and contains most of the same subdomains as the larger form of mediator complex -- a head domain comprising proteins known in Saccharomyces as Srb2, -4, and -5, Med6, -8, and -11, and Rox3 proteins; a middle domain comprising Med1, -4, and -7, Nut1 and -2, Cse2, Rgr1, Soh1, and Srb7 proteins; and a tail consisting of Gal11p, Med2p, Pgd1p, and Sin4p -- but lacks the regulatory subcomplex comprising Ssn2, -3, and -8, and Srb8 proteins. Metazoan core mediator complexes have similar modular structures and include homologs of yeast Srb and Med proteins.

Identifier: GO:0070847
Synonyms: C mediator complex; S mediator complex
Parent terms: is a RNA polymerase II transcription regulator complex
Aspect: cellular component
Evidence codes: IBA biological aspect of ancestor; IEA electronic annotation

Genes annotated directly (1):
- MED8 (mediator complex subunit 8): part of, IBA

Genes annotated directly: part of, IBA; IEA (9):
MED14 MED15 MED17 MED18 MED20 MED31 MED4 MED6 MED9

Genes annotated directly: part of, IEA (10):
MED7, MED1, MED30, MED21, MED22, MED16, MED27, MED28, MED11, MED10
